Gene list: 45,X/46,XY mixed gonadal dysgenesis ORPHA:1772
Species: Homo sapiens
Database: Enrichr library Orphanet Augmented 2021
Set type: genes associated with a disease
Resource: http://www.orphadata.org/

Genes (101):
LCE4A, EIF1AY, RPS4Y1, TBL1Y, TAFA5, HSFY3P, AC003682, CNMD, GPR119, AC012078, ARSDP1, AHSG, TXLNGY, LCE1D, PLA2G3, BPIFC, LCE1A, EPHX3, KDM5D, CLDN19, COL2A1, PCDHGB4, OR2F1, SLC38A4, DPPA5,
KRT16P5, RNASEH2CP1, TMSB4Y, LCE3A, SPRR4, UTY, TM6SF2, BPIFB6, NLGN4Y, KCNK16, KARS1P2, CLDN6, CER1, NR5A1, MFAP2, USP9Y, OR52A1, PLPPR1, ARSI, GPC3, LCE3E, FST, LCE6A, IGDCC3, SHISAL2B,
LCE1E, NCAPD2P1, LCE2C, KPRP, DDX3Y, KRTDAP, PRKY, PCSK9, UNC93A, IRX1, LCE3C, LGALS7B, LGALS7, IRX2, LCE3D, EFS, TRIM71, FGF4, HES3, LCE1F, LCE2D, TECTB, CDX4, EPO, MATN3,
SFRP2, AMBP, GPHA2, GDF3, CRYGFP, NANOGP8, SERPINA12, DGKK, ANOS2P, AFP, MAGEL2, GET1P1, F10, KRT37, DLK1, SERPINA11, OLIG3, ZNF444P1, SPRR2G, LACTBL1, TAFA4, OLFML3, CRYGEP, ZFY, XG,
SRY
